peptidase inhibitor activity
Mus musculus, miEAA, miRPathDB GO Molecular function mature

microRNAs (6):
- mmu-miR-1905
- mmu-miR-1936
- mmu-miR-34b-3p
- mmu-miR-484
- mmu-miR-490-3p
- mmu-miR-501-5p
